Organism: Homo sapiens
Source: miEAA, miRWalk GO mature

microRNAs (16):
- hsa-miR-26b-5p
- hsa-let-7a-5p
- hsa-miR-193b-3p
- hsa-miR-576-5p
- hsa-miR-92a-3p
- hsa-miR-19b-3p
- hsa-miR-197-3p
- hsa-miR-103a-3p
- hsa-miR-16-5p
- hsa-miR-30c-5p
- hsa-miR-421
- hsa-miR-26a-5p
- hsa-miR-877-3p
- hsa-let-7e-5p
- hsa-miR-320a-3p
- hsa-miR-769-3p

microRNA set: GO0015934 large ribosomal subunit
